Organism: Xenopus tropicalis
Source: Gene Ontology annotations
Aspect: biological process
Evidence codes: IBA biological aspect of ancestor; IEA electronic annotation

Genes annotated directly (1):
- dffb: acts upstream of or within, IEA | involved in, IBA

Genes annotated directly: involved in, IBA (5):
- dicer1 (dicer 1, ribonuclease III)
- dnase2 (deoxyribonuclease II, lysosomal)
- dnase2b (deoxyribonuclease II beta)
- endog (endonuclease G)
- exog (exo/endonuclease G)

GO term: apoptotic DNA fragmentation
The cleavage of DNA during apoptosis, which usually occurs in two stages: cleavage into fragments of about 50 kbp followed by cleavage between nucleosomes to yield 200 bp fragments.
Identifier: GO:0006309
Synonyms: DNA catabolic process during apoptosis; DNA catabolism during apoptosis; DNA fragmentation involved in apoptotic nuclear change; endonucleolytic DNA catabolic process involved in apoptosis
Parent terms: is a DNA catabolic process; part of apoptotic nuclear changes
